GOBP_REGULATION_OF_PRODUCTION_OF_MOLECULAR_MEDIATOR_OF_IMMUNE_RESPONSE
Homo sapiens, MSigDB 2026.2.Hs, GO biological process

regulation of production of molecular mediator of immune response

Exact source: GO:0002700

Members (148):
SCIMP, CR1, TNFRSF14, IRF5, DENND1B, TLR9, TMBIM6, GALNT2, XBP1, MALT1, IL18R1, RAET1G, JAK3, TNFRSF4, MSH2, SUPT6H, IL6, IL5, STX4, RTN4, BTLA, CLNK, TGFB3, F2RL1, NLRP3,
DHX36, TNF, IL10, MIR302A, IL13, PGC, SEMA7A, SHLD1, TRIM6, IL33, SLC15A4, TRIL, WNT5A, B2M, ARG1, TGFB1, CALHM6, MAP3K7, PMS2, SASH3, EPHB2, RBP4, PAXIP1, SLC7A5, CUEDC2,
DDX21, CCR2, MLH1, CLEC7A, LAPTM5, BTK, SIRT1, IL1B, FFAR2, IL18, LILRB4, CD226, MAD2L2, IRAK3, DEFB131A, PKP3, SECTM1, CLCF1, CLC, APOA1, KIR2DL4, IL17F, FCGR2B, IL21, PTPRC,
FFAR3, CD7, MIF, IFNA2, HMCES, LACC1, KMT5C, PLCG2, IL4, IL40, XCL1, SMAD7, SHLD3, CD86, TNFSF4, PHB1, CD74, PHB2, APOA2, BCL10, RIGI, ARID5A, PARP3, KMT5B, TGFB2,
CD81, TICAM1, IFNB1, HK1, CD55, NR4A3, IL1R1, HLA-A, SLAMF1, HTR2A, HLA-G, MZB1, IL2, BST2, GPI, TP53BP1, TRAF6, TNFSF13, TRAF2, MAVS, TRPM4, DNAJB9, NOD2, HLA-E, CD160,
KLK3, SHLD2, HLA-F, PRKCZ, FCRL3, TFRC, SPINK5, CD22, DDX1, RIF1, KIT, FOXP3, IL17A, INAVA, HFE, FZD5, CD244, TBX21, TNFRSF1B, NMU, RSAD2, SPHK2, LILRB1
